Disease: Vulvodynia
Species: Homo sapiens
Database: DisGeNET, all sources
UMLS: C0406670
Class: Disease or Syndrome

Score below 0.1, mostly text-mined (6):
NGF, AGT, COMT, CYP19A1, KNG1, CPP
